resistance to tebuconazole
Schizosaccharomyces pombe, PomBase single-locus phenotype annotations

An increased chemical resistance phenotype observed in the vegetative growth phase of the life cycle in which cells grow in the presence of a higher concentration of tebuconazole than normal.

Identifier: FYPO:0007716
Synonyms: resistance to tebuconazole during vegetative growth; resistant to tebuconazole
Parent terms: is a increased resistance to chemical during vegetative growth

Genes whose perturbation gives this phenotype (2):
- cup1 (protein cup1): cup1+ (wild_type, Knockdown, cell growth assay) PMID:32908306
- hba1 (Ran GTPase-binding protein Hba1): hba1delta (deletion, cell growth assay) PMID:32908306
